Transcription factor: SOX17 (SRY-box transcription factor 17)
Species: Homo sapiens
Database: ChEA3 tissue library, innate immunity
Content: genes co-expressed with the factor in samples of this tissue

Co-expressed genes (300):
FOXC2, PITX2, TEK, NKX2-5, MYOCD, HOXB9, HOXC8, PAPPA, TRABD2B, HOXD10, GDF2, TAGLN, ADGRL4, FRMD6, HAND1, NID2, CTHRC1, GPR87, GKN1, ACTA2, KRT8, NPPB, SLCO2A1, HMGA2, HOXD9,
FOXL1, CCN1, NNMT, HAPLN1, EGFLAM, GATA6, KRT18, DSC3, NPNT, ACTG2, TMEM200A, BNC1, PXDN, RP1-186E20.1, TYRP1, HSPB8, NRK, VEGFC, JPH2, ITGA1, BDKRB1, TFPI2, GATA4, CPZ, ARSI,
TBX3, LUM, KISS1, AADAC, KRT7, SLC22A3, PEAR1, MYL7, SYDE1, IL33, LOX, PHLDB2, CHSY3, RP11-23B5.2, PRSS35, RPL21P133, ADAMTS12, IGF2, ITGA2, GDF6, COL18A1, BMP2, CCN2, GPX8, TSPAN8,
SERPINH1, SERPINE1, CCN4, IGFBP7, OR10J1, GPC6, DSP, KDR, PRSS23, TPBG, TBX2, ACTC1, WNT2, DLC1, MYCT1, HOXC9, POLR3GP2, FKBP10, HOXD11, LMCD1, FDCSP, AC006153.3, MAGEA2, AMOTL2, LRRN4,
MFAP2, ERRFI1, MAGEA2B, FERMT2, TPM1, AL121657.4, HOXD13, CREB3L1, MFGE8, MYOZ2, RP11-96F8.1, KRT19, PNLIPRP3, FBLIM1, CPA4, AC016696.1, CNN1, IL11, COLEC10, KDELR3, CCNB1IP1P1, ADAMTS9, AQP1, MAB21L2, THSD1,
PARVA, TCIM, LRIG3, CFH, NTF3, FLT1, AQP5, SOD3, UGT1A6, ESM1, HOXC6, CDH11, EVA1A, CALD1, GEM, OR5H7P, SSTR1, OSMR, LAMC2, STC2, FSHR, LAMB1, AJUBA, HEG1, RP11-76E17.1,
TM4SF1, AFAP1L2, TPT1P1, SNCG, LOXL2, TTC4P1, FBLN2, ADGRG6, RPL23AP93, B3GNT5, ANXA10, IL6ST, TEAD4, TMEM26, EDNRA, SMTN, KRTAP19-8, HOXD8, FZD6, PLOD2, CXCL10, GFPT2, ADAMTS19, VTN, MYL3,
POSTN, EFEMP2, BDNF, TBX15, MTCYBP11, FSTL1, FAM177A1, SEMA4C, RP11-134L4.2, CDH5, UBD, RGS5, ANKRD1, RGS4, TM6SF2, FSTL3, TEAD3, SRPX2, CCDC80, DCBLD1, TPM2, MEST, EBF4, TGFB1I1, P3H3,
PTHLH, DKK1, BGN, GJA1, ARSJ, CKAP4, TNFAIP1, FOXD1, CXCL11, ENTHD1, ROR2, EXT1, KCTD14, SLC7A4, CDKN2B, KIRREL1, MYL9, CCDC85A, SCARF2, COL3A1, ARC, NGF, AMIGO2, CDC42EP4, ITGB6,
CER1, CACNG6, AC097711.1, BAMBI, DCBLD2, RP11-119J18.1, SOWAHB, GPR176, RP11-959F10.6, RPL7P3, CH17-118O6.4, LOXL1, BOK, C20orf141, GML, TEAD2, SLC7A2, SERTM2, LAMA5, CAVIN1, COL5A1, KIAA1217, PALS1, RSPO3, FCGR2A,
NUAK1, ST6GALNAC5, SPMIP3, IL32, GNG12, MYRF, APCDD1L, MAGEA3, ATP1B1, AC004231.7, MXRA8, HAPLN3, KY, GRAMD2B, NECTIN3, LAYN, KRTAP2-3, RP11-415I12.2, OR10J4, TGFB2, CLDN6, EGFL6, OR2I1, RP11-81A1.3, RAB25,
COL4A6, PAWR, TMEM98, F2RL2, CD248, OR10Y1P, NXN, FEM1C, UBTD2, MPZL1, FZD8, CSRP2, AC006445.1, THY1, SNAI2, OR9K1P, GBP7, RP11-640A1.4, TSPAN9, SNX7, DUSP21, MUC1, TCF7L1, RP11-64D22.5, RPL29P19
